Compound: PD232089
Species: Homo sapiens
Database: Probes & Drugs

Targets (4):
- MAPT (microtubule associated protein tau): biochemical pActivity 5.05
- SMN1 (survival of motor neuron 1, telomeric): biochemical pActivity 5.35
- THRB (thyroid hormone receptor beta): biochemical pActivity 6.8
- TP53 (tumor protein p53): biochemical pActivity 4.8
